lipidlowering
Homo sapiens, Harmonizome dataset GeneRIF Biological Term Annotations

Set type: biological term
Association: gene-biological term associations from literature-supported statements describing functions of genes
Measurement: association by literature curation

Genes (23):
- RXRA (retinoid X receptor alpha)
- NR1I3 (nuclear receptor subfamily 1 group I member 3)
- TNFRSF11B (TNF receptor superfamily member 11b)
- NR1I2 (nuclear receptor subfamily 1 group I member 2)
- LIPC (lipase C, hepatic type)
- SLC10A1 (solute carrier family 10 member 1)
- APOE (apolipoprotein E)
- POR (cytochrome p450 oxidoreductase)
- PCSK9 (proprotein convertase subtilisin/kexin type 9)
- SPP1 (secreted phosphoprotein 1)
- CYP2C9 (cytochrome P450 family 2 subfamily C member 9)
- PPARA (peroxisome proliferator activated receptor alpha)
- ABCG2 (ATP binding cassette subfamily G member 2 (JR blood group))
- SRXN1 (sulfiredoxin 1)
- SLCO1B1 (solute carrier organic anion transporter family member 1B1)
- TPP1 (tripeptidyl peptidase 1)
- CYP3A4 (cytochrome P450 family 3 subfamily A member 4)
- HMGCR (3-hydroxy-3-methylglutaryl-CoA reductase)
- CETP (cholesteryl ester transfer protein)
- GFOD2 (Gfo/Idh/MocA-like oxidoreductase domain containing 2)
- LDLR (low density lipoprotein receptor)
- CRP (C-reactive protein)
- SCARB1 (scavenger receptor class B member 1)
